negative regulation of mesenchymal cell apoptotic process (GO:2001054)
Mus musculus, miEAA, GO Annotations indirect mature

microRNAs (32):
mmu-miR-101a-3p, mmu-miR-101b-3p, mmu-miR-106a-5p, mmu-miR-107-3p, mmu-miR-124-3p, mmu-miR-124-5p, mmu-miR-126a-5p, mmu-miR-129-5p, mmu-miR-144-3p, mmu-miR-145a-5p, mmu-miR-17-3p, mmu-miR-17-5p, mmu-miR-182-5p, mmu-miR-1912-3p, mmu-miR-199a-5p, mmu-miR-202-3p, mmu-miR-202-5p, mmu-miR-20b-5p, mmu-miR-210-3p, mmu-miR-31-5p, mmu-miR-343, mmu-miR-344d-3p, mmu-miR-344e-3p, mmu-miR-3473c, mmu-miR-410-3p,
mmu-miR-425-5p, mmu-miR-5101, mmu-miR-669a-3-3p, mmu-miR-669a-3p, mmu-miR-669o-3p, mmu-miR-712-5p, mmu-miR-758-3p
